Organism: Mus musculus
Source: MSigDB 2026.2.Mm, Mammalian Phenotype Ontology

Members (7):
- Drd2 (dopamine receptor D2)
- Lhx3 (LIM homeobox protein 3)
- Mc2r (melanocortin 2 receptor)
- Ntrk2 (neurotrophic tyrosine kinase, receptor, type 2)
- Ret (ret proto-oncogene)
- Scg5 (secretogranin V)
- Star (steroidogenic acute regulatory protein)

Set: MP_ADRENAL_CORTICAL_HYPERPLASIA
increase in the number of normal cells in normal arrangement in the adrenal cortex, typically resulting in increased size
Exact source: MP:0008299
